Organism: Caenorhabditis elegans
Source: Gene Ontology annotations
Aspect: cellular component
Evidence codes: IBA biological aspect of ancestor

Genes annotated directly (1):
- xpb-1: part of, IBA

GO term: nucleotide-excision repair factor 3 complex
One of several protein complexes involved in nucleotide-excision repair; possesses endodeoxynuclease and DNA helicase activities. In S. cerevisiae, it is composed of Rad2p and the core TFIIH-Ssl2p complex (core TFIIH is composed of Rad3p, Tfb1p, Tfb2p, Ssl1p, Tfb4p and Tfb5p. Note that Ssl2p is also called Rad25p).
Identifier: GO:0000112
Synonyms: NEF3 complex
Parent terms: is a nucleotide-excision repair complex
